Organism: Gallus gallus
Source: Gene Ontology annotations
Aspect: molecular function
Evidence codes: IEA electronic annotation

Genes annotated directly (1):
- PUS3 (pseudouridylate synthase 3): enables, IEA

GO term: tRNA pseudouridine(38/39) synthase activity
Catalysis of the reaction: uridine(38/39) in tRNA = pseudouridine(38/39) in tRNA. Modifies uridine(38) and/or uridine(39) in tRNA.
Identifier: GO:0160154
Parent terms: is a tRNA pseudouridine synthase activity
